Organism: Caenorhabditis elegans
Source: Alliance of Genome Resources disease annotations
Evidence codes: IEA electronic annotation

Associated genes (5):
- K03B8.6 (uncharacterized protein): marker via orthology, IEA based on MMP9 (Hsa)
- ocr-1 (ANK_REP_REGION domain-containing protein;Ion transport domain-containing protein): marker via orthology, IEA based on TRPV3 (Hsa)
- ocr-2 (Ion transport domain-containing protein): marker via orthology, IEA based on TRPV3 (Hsa)
- ocr-4 (Ion transport domain-containing protein): marker via orthology, IEA based on TRPV3 (Hsa)
- osm-9 (Ion transport domain-containing protein): marker via orthology, IEA based on TRPV3 (Hsa)

Disease: rosacea
A cutaneous disorder primarily of convexities of the central part of the FACE, such as FOREHEAD; CHEEK; NOSE; and CHIN. It is characterized by FLUSHING; ERYTHEMA; EDEMA; RHINOPHYMA; papules; and ocular symptoms. It may occur at any age but typically after age 30. There are various subtypes of rosacea: erythematotelangiectatic, papulopustular, phymatous, and ocular (National Rosacea Society's Expert Committee on the Classification and Staging of Rosacea, J Am Acad Dermatol 2002; 46:584-7).
Identifier: DOID:8881
Synonyms: acne erythematosa; Acne Rosacea; acne roscea; Erythematotelangiectatic Rosacea; Granulomatous Rosacea; Ocular Rosacea
Parent terms: is a skin disease
